Organism: Mus musculus
Source: MSigDB 2026.2.Mm, Mammalian Phenotype Ontology

Members (976):
Rbm15, Fyn, Mcm3, Il2rb, Rps7, Pknox1, Slc40a1, Ubc, Carm1, Katnb1, Cttnbp2, Scarb1, Gm36723, Col10a1, Foxp1, Med24, Cog6, Smad7, Cd37, Man2a1, Gmds, Cbfb, Ireb2, Cd9, Trib1,
Bmi1, Syk, Dock2, Tspan33, Cd3e, Ikbkb, Kitl, Hsd17b11, Asxl1, Pik3ap1, Il27, Wdr1, Parp2, Adgrg3, Tgfbr2, Gata2, Npm1, Igf2bp1, Slc11a2, Tnfsf11, Cdc25a, Cdkn2a, Ldha, Ccr9, Mpl,
Prkg1, Nfkb1, Clec4d, Ccnb2, Mocos, Wipf1, Nlk, Fas, Pfdn1, Gfus, Crlf1, Ncoa3, Kdm6a, Tapt1, Fancd2, Chrnb2, Arid5b, Ppp3cb, Ssbp2, Bpgm, Rhbdf1, Mgat2, Mapk9, Arhgap1, Stat6,
Ten1, Cd22, Cxcr2, Irf8, Atp4a, Usp18, Kdr, Ctla4, Marchf1, Pou2f1, Trp53, Zbtb1, Rorc, Il15, Bmal1, Tcf7, Casp8, Kctd1, Hk1, Sympk, Cebpe, Bcl11b, Stk17b, Runx1, Kmt2a,
Mapk8, Dnase2a, Birc6, Sfn, Ercc6l2, Zeb1, Tpi1, Bcl11a, Slc1a5, Ercc2, Agtpbp1, Sash3, C9orf72, Zfp36, Cd7, Ifngr1, Ada, Gpc4, Mtus1, Bach2, Tcf12, Sema4a, Dcc, Tnfsf12, Slc20a1,
Ets1, Cd69, Vtcn1, Sin3b, Pofut2, Unc93b1, Il3ra, Diaph1, E2f1, Bcl2, Lztr1, Acvrl1, Gulo, Mcl1, Ddrgk1, Pdgfb, Themis, Hoxa9, Flt3, Pml, Samd3, Tfrc, Pik3cd, Chd2, Kctd9,
Tmem14c, H2-DMa, Lat, Abcg5, Slx4, Lck, Ighm, Il2rg, Pirb, Gadd45b, Zfp950, Pkn1, Lpxn, Zfp36l2, Pla2g3, Zfp574, Col4a1, Il21r, Plscr1, Wbp1l, Gjc1, Slfn14, Zap70, Aicda, Pole4,
Slc39a3, Elf1, Mefv, Pclaf, Arnt, Immp2l, Itgb3, Rgs13, Stim1, Foxn1, Zfp335, Copa, Ggct, Fam72a, Pgap3, Msmp, Siglecg, Cd274, Ly6a, Cish, St6galnac2, Olah, Runx3, Lmo2, Dlk1,
Pik3c2a, Lrfn2, Socs3, Il5ra, Itgam, Tac4, Esr2, Spp1, Cd82, Esr1, Ccbe1, Ccr7, Bloc1s2, Aff1, Jam3, Ruvbl2, Kl, Mdc1, Stat2, Slc25a19, 1700016L21Rik, B4galt1, Dyrk3, Skint1, Pole3,
Rad50, Ang, Rps9, Tap1, Zfat, Mib1, Mcm9, Epb42, Spi1, Ifngr2, Kit, Sting1, Ifng, Bin3, Prdx1, Lfng, Pms2, E2f2, Neu1, Tsc2, Cd36, Elf4, Relb, Map3k14, Crebbp,
Epsti1, Cd40lg, Gpr15, Tox2, Il1rn, Atf4, Chordc1, Ccne1, Igkc, Icosl, Lsp1, Zfp35, Hoxb6, Tnfrsf9, Tcim, Polb, Clec4n, Plcg2, Tpmt, Fubp1, Rsad2, Tnip1, Sp3, Traf2, Stat5b,
Hivep3, Ung, Zfand2b, Myo1e, Cbx2, Pla2g4a, Mecom, Jak2, Bub1, Aire, Fnip1, Mzb1, Mmd, Birc3, Egr1, Paxx, Exo1, Gab2, Abl1, Pbx1, Sox4, Sos1, Pfas, Nras, Ahr,
Rassf5, Ep400, Rbm38, Sharpin, Ptpn6, Gfi1b, S1pr5, Sap30bp, Med1, Klf13, Npy1r, Cd44, Myb, Slc12a4, Nfe2l2, Pdcd10, Snai2, Rapgef2, Sh2b2, Tcirg1, Tbx21, Cdk5rap2, Mtss1, Tgfb1, Ptcra,
Pdia6, Dnajc11, Csf3, Cd5l, Ifnb1, Lama4, Ptpn9, Batf, Bhlhe40, H2-Ab1, Ptpn11, Def6, Ptger1, Brd1, Cebpb, Cdkn1b, Ppm1d, Lta, Hnrnpll, Lig4, Sgpl1, Zbtb7b, Cxcl12, Exoc6, Dsg3,
Csf1, Ccdc134, Nckap1l, Nfe2, Git2, Map4k3, Bhlhe41, Fasl, Tespa1, Tcea1, Tusc2, Ccr1, Mmp9, Tdp2, Prkcd, Cdx4, Arl4d, Inca1, Prkcq, Arid3a, Tmcc2, Tg, Shld1, Gata1, Zbtb7a,
Fbxo4, Eps15, Ybx1, Psme3, Itgb2, Gnrh1, St6gal1, Irak3, Tnfrsf11a, Tgfbr3, Bub1b, Plvap, Cd34, Pbx4, Orai1, Stat1, Mzf1, Cdk6, Havcr1, Rnf168, Edaradd, Ptprc, Hoxb4, Slc4a1, Sla,
Il6, Slc4a4, Fcgr3, Ccr2, Alas2, Slc48a1, Tnfsf15, Slc29a3, Pstpip2, Bad, Cebpa, Cby1, Zfp639, Malt1, Lcat, Ccl21a, Dnmt3b, Kdm5a, Runx2, N4bp1, Lrrc8a, Bcl10, Ccr6, Cbfa2t3, Nfkbid,
Spred2, St14, Txnrd2, Tmod1, Fn1, Apc, Rev1, Mgat1, Adar, Wwox, Arhgap45, Myh9, Mapk14, Tpm4, Sell, Cxcr4, Cd24a, Icam4, Gp6, Zc3h12a, Irf1, Nfkbia, Ulk1, Samd9l, Scmh1,
Rag2, Prom2, Tnfrsf13c, Dap3, Adora3, Cdkn2b, Slc28a1, Fcgr1, Hprt1, Mpv17, Cdh5, Nfat5, Tsn, Abcb6, Sesn1, Erap1, Stat5a, Arf6, Cpox, Nod2, Cp, Il4, Ebp, Dbr1, Tfap4,
Ighd, Crlf2, Asah1, Uros, Pcna, Cd1d1, Hmox1, Rps12, Swap70, Vdr, Lyl1, Cbs, Sod2, Steap3, Il7, Rit1, Foxo3, Tyk2, Pik3r1, Fen1, Unc13d, Cd59b, Pias4, Icmt, Pim1,
Mycn, Jak3, Cdh17, Pdcd1, Ebf1, Cbl, Traf3ip3, Lig1, Erf, Mdm2, Rif1, Trbv13-2, Cd8a, Ctse, Kcne2, Lcn2, Fam20c, Hells, Vav1, Parl, Gt(ROSA)26Sor, Cr2, Xbp1, Phf19, Arhgap17,
Socs1, Nhej1, Tnrc6a, Rpl38, Tnfrsf25, Il11ra1, Prdx2, Abcg1, Esrra, Ltb, Dkc1, Dclre1c, Mmp19, Nfatc1, Jarid2, Stag1, Meis1, Ehbp1l1, Tpsb2, Cd19, S1pr1, Id3, Cyren, Rag1, Bst1,
Tpsab1, Rragc, Il10rb, Plek2, Fgfrl1, Fam210b, Hba-x, Sod1, Cd72, Fech, Il18bp, Was, Akap13, Hus1, Rasa3, Tmprss6, Ube2i, Nkx2-5, Meis2, Igll1, Ctsd, Azi2, Gadd45g, Ctsg, C3,
Bcr, Il10, Il17ra, Pik3cg, Cadm1, Serpini2, Mgme1, Kras, Cop1, H2ax, Cd79b, Inhba, Twsg1, Sox17, Glb1, Psmb11, Blnk, Gpr174, Dennd1a, Lemd2, Diaph3, Cd47, Gfi1, Fes, Morrbid,
Tshr, Rpa1, Vpreb1a, Pax5, Hmgb3, Ppic, Glmp, Xpo7, Nemp1, Klrk1, Ahsp, Sh2b3, Hmga1, Maea, Blm, Arhgef1, Itpa, Kmt2e, Il23r, Niban3, Cd83, Batf3, Mcm4, Adam17, Rnase2a,
Rasgrp1, Kat6a, Tnf, Mir144, Sf3b1, Poll, Lpin2, Itga2b, Tnfsf10, Pla2g6, Plpp6, Xrcc5, Il31ra, Ackr4, Il2, Ern1, Card11, Nphp3, Lama2, Kdelr1, Ncoa6, S1pr4, Dhfr, Smap1, Gimap5,
Tdrd3, Fli1, Add2, Ptch2, Fermt3, Ar, Rpl5, Spib, Cd3d, Satb1, Hlx, Tsc22d3, Zc3h12c, Crbn, Tulp3, Slc7a1, Ctc1, Ppp1r15a, Cd3g, Agr2, Rnh1, Rhoh, Rassf2, Duoxa2, Disc1,
Erg, Bcl2l1, Traf6, Vav2, Ank1, Lif, Etv2, Rftn1, Cd79a, Plcd1, Hhex, Foxp3, Tacc3, Pinx1, Fancc, Gcnt1, Ptgs2, Tent5c, Ufl1, Ms4a1, Ewsr1, Tlk2, Itpkb, Jmjd6, Mre11a,
Gba1, Rc3h1, Tcf4, Lmbr1l, Zfp36l1, C1qbp, Myd88, Maml1, Raf1, Fshr, Mir223, Snrnp40, Klhl6, Bnip3l, Ap4e1, Nfe2l1, C1galt1, Eif2ak1, Sit1, Sac3d1, Xrcc6, Pus1, Smad5, G6pdx, Ptprj,
Cd59a, Sppl2a, Rplp1, Dido1, Rad54l, Tarm1, Rcor1, Pou2f2, Spta1, Elk4, Epo, Cd28, Nek1, Trf, Mir155, Tiparp, Nmnat3, Klf2, Clec1b, Mef2c, Tal1, Tnfrsf11b, Pklr, Ikzf3, Igha,
Shmt2, Pax1, Irf2bp2, Etv6, Polg, Ighg2c, Tle4, Nlrp3, Med30, Mfsd2b, Notum, Iglc1, Mettl4, Tinf2, Prkch, Icos, Lhx2, Skp2, Rnf8, Spen, Id1, Ikzf1, Add1, Ttc7, Tek,
Sipa1, E2f4, Brca2, Cd74, Hba-a1, Dlc1, Il13ra1, Polm, Krt1, Dock8, Fbxo7, Bmf, Slc37a4, Fzd9, Lbr, Ldb1, Ncor2, Atp11c, Flt3l, Rigi, Oprm1, Senp1, Grap2, Inha, Htra2,
Ighg1, Tox, Pdgfrb, Aplf, Hyal2, Hoxc4, Scimp, Cmklr1, Ndst2, Xpa, Rpl22, Ppp2r5a, Ola1, Phc1, Traf3, Picalm, Sptb, Cd8b1, Tslp, Il13, Cyld, Rev3l, Mcemp1, Atm, Lgmn,
Siglecf, Smad3, Cd247, Zbtb32, Bcl6, Il3, Arsb, Abcb10, Ctsl, Bcl2l11, Dmtn, Irf4, Tyrobp, Jak1, Ppt2, Ccnd3, Sh2d1a, Il21, Prkag1, Msh2, Vhl, Clptm1l, L3mbtl3, Krt8, Il7r,
Cpeb4, Arpc1b, Cdk5rap3, Itgax, Stk4, Klf3, Mir142hg, Avpr1a, Cd81, Safb, Dck, Prkdc, Alox15, Cacnb4, Rela, Gata3, Pgm3, Msi2, Rac2, Myc, Tnfaip3, Gon4l, Tnfsf13, Zfpm1, Tbata,
Ep300, Ndfip1, Dnm2, Nfkbie, Clta, Fcer1g, Rpl27a, C1qtnf4, Notch1, Nfil3, Fos, Map2k4, Flvcr1, Epb41, Cfh, Tnfrsf13b, Prkab1, Fcamr, Primpol, Mtor, Rps27l, Klf6, Hax1, Plcg1, Csf1r,
Mir146, Rarres1, Ciita, Bcl6b, Nprl2, Polq, Nfkb2, Cblif, Cyrib, Btk, Sirt6, Procr, Tet2, Rel, Heph, Tnfsf13b, Cd5, Cd4, Elp1, Cdx1, Pogz, Tmod3, Mir451a, Tcf3, Il2ra,
Eng, Cd27, Pou2af1, Jag2, Prkaa1, Il6st, Ptpn22, Pnp, Itgb1, Ptpn2, Fgf2, Rb1, Trp53bp1, Itk, Mfap2, C3ar1, Son, Ncaph2, Slc19a1, Gadd45a, Hip1, Tfr2, Slc19a2, Pcsk1, Nqo2,
Bcl3, Mxd1, Fcgr2b, Rbl1, Epor, Mpig6b, Phf20, Spns2, Inpp5d, Cux1, Tpp2, Stat4, Traf3ip2, Ercc1, Klf1, Pepd, Osmr, Csf3r, Nudcd3, Lyn, Ncor1, Dock10, Smarca4, Arid4a, Lcp2,
Sh3bp2

Set: MP_ABNORMAL_BLOOD_CELL_MORPHOLOGY_DEVELOPMENT
any structural anomaly of any of the cells found in the blood or hematopoietic organ
Exact source: MP:0002429
